Relations of Homo sapiens DZIP3 in MSigDB transcription factor motif sets, through Pathway Commons

DZIP3 has its expression controlled by ELK1; PAX4.